Set: PMC2974170__F1
Species: Homo sapiens
Database: Harmonizome dataset PFOCR Pathway Figure Associations 2023
Description: Diagram of TLR signaling pathways (Pathway Figure Optical Character Recognition, )
Study: PMC2974170
Link: https://pfocr.wikipathways.org/figures/PMC2974170__F1.html
Set type: pathway

Genes (13):
- TLR7 (toll like receptor 7)
- MYD88 (MYD88 innate immune signal transduction adaptor)
- IRAK1 (interleukin 1 receptor associated kinase 1)
- IRF7 (interferon regulatory factor 7)
- TLR3 (toll like receptor 3)
- TBK1 (TANK binding kinase 1)
- IRF3 (interferon regulatory factor 3)
- TIRAP (TIR domain containing adaptor protein)
- TRAF6 (TNF receptor associated factor 6)
- TLR8 (toll like receptor 8)
- TAB1 (TGF-beta activated kinase 1 (MAP3K7) binding protein 1)
- IRAK4 (interleukin 1 receptor associated kinase 4)
- TLR9 (toll like receptor 9)
